Gene set: vesicle docking
Species: Homo sapiens
Database: Harmonizome dataset GO Biological Process Annotations 2015
Description: The initial attachment of a transport vesicle membrane to the target membrane, mediated by proteins protruding from the membrane of the vesicle and the target membrane. Docking requires only that the two membranes come close enough for these proteins to interact and adhere. (Gene Ontology, GO_0048278)
Link: http://amigo.geneontology.org/amigo/term/GO:0048278
Set type: biological process

Genes (62):
RAB12, STX17, YKT6, STX3, STX1B, CEP83, RAB3B, RABEPK, VTI1B, VPS33B, RAB40C, SYDE1, TSNARE1, RAB15, CPLX2, RAB10, SNAP25, CAV2, RASEF, RAB27B, USO1, RAB3D, VPS33A, STX7, EXOC4,
SNPH, RAB40B, EXOC6, SYTL2, SCFD1, RAB8A, RAB3C, RAB37, SCFD2, RAB40A, EXOC6B, VAMP3, RAB3A, STX5, STX1A, NSF, STXBP2, SYT1, RAB26, STXBP1, STX4, STX2, RAB40AL, BLOC1S6, RAB27A,
UNC13A, RAB8B, PLEK, STXBP3, STX12, STX11, VPS45, VPS18, STX16, STX19, EXOC5, UNC13B
